microRNA set: perinucleolar compartment (GO:0097356)
Species: Homo sapiens
Database: miEAA, GO Annotations indirect mature

microRNAs (246):
hsa-let-7a-5p, hsa-let-7b-5p, hsa-let-7c-5p, hsa-let-7d-3p, hsa-let-7d-5p, hsa-let-7e-5p, hsa-let-7f-5p, hsa-let-7g-5p, hsa-let-7i-5p, hsa-miR-1183, hsa-miR-1199-5p, hsa-miR-1207-5p, hsa-miR-1227-3p, hsa-miR-1229-3p, hsa-miR-122b-3p, hsa-miR-1236-3p, hsa-miR-1247-3p, hsa-miR-1252-3p, hsa-miR-125a-5p, hsa-miR-1285-3p, hsa-miR-1301-3p, hsa-miR-130a-5p, hsa-miR-138-5p, hsa-miR-141-3p, hsa-miR-1537-5p,
hsa-miR-183-5p, hsa-miR-185-5p, hsa-miR-18a-3p, hsa-miR-1909-3p, hsa-miR-1915-3p, hsa-miR-192-3p, hsa-miR-193b-3p, hsa-miR-200a-3p, hsa-miR-200b-3p, hsa-miR-200c-3p, hsa-miR-202-3p, hsa-miR-208a-3p, hsa-miR-208b-3p, hsa-miR-21-3p, hsa-miR-2114-3p, hsa-miR-219b-3p, hsa-miR-2277-3p, hsa-miR-2355-3p, hsa-miR-23a-3p, hsa-miR-23b-3p, hsa-miR-23c, hsa-miR-26b-5p, hsa-miR-27a-3p, hsa-miR-27b-3p, hsa-miR-302f,
hsa-miR-3064-3p, hsa-miR-30a-5p, hsa-miR-30b-5p, hsa-miR-30c-5p, hsa-miR-30d-5p, hsa-miR-30e-5p, hsa-miR-3125, hsa-miR-3127-3p, hsa-miR-3150b-3p, hsa-miR-3160-3p, hsa-miR-3176, hsa-miR-3180-5p, hsa-miR-3187-5p, hsa-miR-3189-3p, hsa-miR-3194-5p, hsa-miR-32-3p, hsa-miR-3201, hsa-miR-330-3p, hsa-miR-331-5p, hsa-miR-335-5p, hsa-miR-3611, hsa-miR-3613-3p, hsa-miR-3646, hsa-miR-3652, hsa-miR-3662,
hsa-miR-3664-3p, hsa-miR-3677-5p, hsa-miR-3686, hsa-miR-3688-5p, hsa-miR-3689a-5p, hsa-miR-3689b-5p, hsa-miR-3689d, hsa-miR-3689e, hsa-miR-3689f, hsa-miR-3912-5p, hsa-miR-3916, hsa-miR-3919, hsa-miR-3922-3p, hsa-miR-3925-5p, hsa-miR-412-3p, hsa-miR-4252, hsa-miR-4261, hsa-miR-4267, hsa-miR-4268, hsa-miR-4279, hsa-miR-429, hsa-miR-4292, hsa-miR-4302, hsa-miR-4303, hsa-miR-4306,
hsa-miR-4308, hsa-miR-4310, hsa-miR-4319, hsa-miR-4430, hsa-miR-4432, hsa-miR-4433a-3p, hsa-miR-4446-3p, hsa-miR-4458, hsa-miR-4487, hsa-miR-4496, hsa-miR-4500, hsa-miR-4505, hsa-miR-4521, hsa-miR-455-3p, hsa-miR-4644, hsa-miR-4646-3p, hsa-miR-4675, hsa-miR-4685-5p, hsa-miR-4695-5p, hsa-miR-4698, hsa-miR-4711-3p, hsa-miR-4715-3p, hsa-miR-4716-3p, hsa-miR-4716-5p, hsa-miR-4720-3p,
hsa-miR-4723-5p, hsa-miR-4727-5p, hsa-miR-4736, hsa-miR-4741, hsa-miR-4753-3p, hsa-miR-4763-3p, hsa-miR-4768-3p, hsa-miR-4768-5p, hsa-miR-4769-3p, hsa-miR-4773, hsa-miR-4784, hsa-miR-4791, hsa-miR-4793-3p, hsa-miR-4804-3p, hsa-miR-493-3p, hsa-miR-495-5p, hsa-miR-499a-5p, hsa-miR-5008-3p, hsa-miR-5011-3p, hsa-miR-5011-5p, hsa-miR-508-5p, hsa-miR-513a-5p, hsa-miR-515-5p, hsa-miR-5186, hsa-miR-5189-5p,
hsa-miR-519a-3p, hsa-miR-519b-3p, hsa-miR-519c-3p, hsa-miR-519e-5p, hsa-miR-520a-5p, hsa-miR-525-5p, hsa-miR-541-5p, hsa-miR-545-3p, hsa-miR-548ac, hsa-miR-548bb-3p, hsa-miR-548d-3p, hsa-miR-548h-3p, hsa-miR-548q, hsa-miR-548z, hsa-miR-550b-2-5p, hsa-miR-558, hsa-miR-5587-5p, hsa-miR-5698, hsa-miR-570-3p, hsa-miR-5787, hsa-miR-593-5p, hsa-miR-612, hsa-miR-6124, hsa-miR-6134, hsa-miR-635,
hsa-miR-6499-3p, hsa-miR-6501-5p, hsa-miR-6509-5p, hsa-miR-6511a-3p, hsa-miR-6511b-3p, hsa-miR-6512-3p, hsa-miR-6515-3p, hsa-miR-6516-5p, hsa-miR-657, hsa-miR-665, hsa-miR-6720-5p, hsa-miR-6721-5p, hsa-miR-6722-3p, hsa-miR-6734-3p, hsa-miR-6736-3p, hsa-miR-6737-3p, hsa-miR-6751-3p, hsa-miR-6754-3p, hsa-miR-6756-3p, hsa-miR-6757-3p, hsa-miR-6764-5p, hsa-miR-6774-5p, hsa-miR-6778-3p, hsa-miR-6780a-3p, hsa-miR-6784-3p,
hsa-miR-6791-5p, hsa-miR-6794-5p, hsa-miR-6798-5p, hsa-miR-6799-5p, hsa-miR-6809-3p, hsa-miR-6817-5p, hsa-miR-6819-3p, hsa-miR-6823-3p, hsa-miR-6825-5p, hsa-miR-6826-3p, hsa-miR-6833-3p, hsa-miR-6835-3p, hsa-miR-6837-3p, hsa-miR-6837-5p, hsa-miR-6842-3p, hsa-miR-6843-3p, hsa-miR-6847-3p, hsa-miR-6848-3p, hsa-miR-6849-3p, hsa-miR-6851-5p, hsa-miR-6858-3p, hsa-miR-6859-5p, hsa-miR-6860, hsa-miR-6862-3p, hsa-miR-6870-5p,
hsa-miR-6877-3p, hsa-miR-6880-5p, hsa-miR-6889-3p, hsa-miR-7106-5p, hsa-miR-7109-5p, hsa-miR-7111-5p, hsa-miR-7113-3p, hsa-miR-7157-3p, hsa-miR-7157-5p, hsa-miR-7162-3p, hsa-miR-765, hsa-miR-766-3p, hsa-miR-7703, hsa-miR-7847-3p, hsa-miR-7854-3p, hsa-miR-7977, hsa-miR-8084, hsa-miR-8087, hsa-miR-875-3p, hsa-miR-877-5p, hsa-miR-98-5p
